# PMC3145766-pone.0022856.s007.xlsx-Down-reg-overrep-bp-BINGO-Unnamed 35

Organism: Homo sapiens
Source: Enrichr library Rummagene signatures
Set type: gene sets mined from supplementary tables of open-access papers
Resource: https://rummagene.com/

Labelled down (10):
TSKU TSPAN33 KIF15 PTGS1 MTA3 GPRIN2 STAT1 CIP2A ADSL CD40

Study: PMC3145766
